Gene list: PMC6667121-pbio.3000166.s034.xlsx-Tumat Cart HS-RN7SL1 MAP3K14
Species: Homo sapiens
Database: Enrichr library Rummagene kinases
Study: PMC6667121
Set type: gene sets mined from supplementary tables of open-access papers
Resource: https://rummagene.com/

Genes (118):
- KRT5 (keratin 5)
- G6PC1 (glucose-6-phosphatase catalytic subunit 1)
- TEX14 (testis expressed 14, intercellular bridge forming factor)
- RPL34 (ribosomal protein L34)
- PLEC (plectin)
- SH3BP1 (SH3 domain binding protein 1)
- CD44 (CD44 molecule (IN blood group))
- PER1 (period circadian regulator 1)
- MYL6 (myosin light chain 6)
- COL6A1 (collagen type VI alpha 1 chain)
- OTX1 (orthodenticle homeobox 1)
- AGK (acylglycerol kinase)
- EEF1A1P5 (eukaryotic translation elongation factor 1 alpha 1 pseudogene 5)
- PXN (paxillin)
- ROR2 (ROR family WNT receptor 2)
- IRS2 (insulin receptor substrate 2)
- SPIN1 (spindlin 1)
- PRRC1 (proline rich coiled-coil 1)
- PKNOX1 (PBX/knotted 1 homeobox 1)
- CLPTM1 (CLPTM1 regulator of GABA type A receptor forward trafficking)
- PER2 (period circadian regulator 2)
- LAMA5 (laminin subunit alpha 5)
- MLLT6 (MLLT6, PHD finger containing)
- PLXNA2 (plexin A2)
- ACTN1 (actinin alpha 1)
- WWOX (WW domain containing oxidoreductase)
- MATN2 (matrilin 2)
- IRS1 (insulin receptor substrate 1)
- INPP5K (inositol polyphosphate-5-phosphatase K)
- RPS27A (ribosomal protein S27a)
- CLEC3B (C-type lectin domain family 3 member B)
- ASH1L (ASH1 like histone lysine methyltransferase)
- ACTG1 (actin gamma 1)
- CASZ1 (castor zinc finger 1)
- HR (HR lysine demethylase and nuclear receptor corepressor)
- PHC1 (polyhomeotic homolog 1)
- SLC36A4 (solute carrier family 36 member 4)
- PPP6R1 (protein phosphatase 6 regulatory subunit 1)
- ETS2 (ETS proto-oncogene 2, transcription factor)
- SPHK1 (sphingosine kinase 1)
- ANXA7 (annexin A7)
- ALKBH5 (alkB homolog 5, RNA demethylase)
- CST6 (cystatin E/M)
- PNRC2 (proline rich nuclear receptor coactivator 2)
- LRP12 (LDL receptor related protein 12)
- MYOF (myoferlin)
- RFX3 (regulatory factor X3)
- TRAPPC13 (trafficking protein particle complex subunit 13)
- ZFP36L1 (ZFP36 like 1 zinc finger CCCH-type)
- SRA1 (steroid receptor RNA activator 1)
- VPS52 (VPS52 subunit of GARP complex)
- FNDC1 (fibronectin type III domain containing 1)
- EPHX1 (epoxide hydrolase 1)
- PGPEP1 (pyroglutamyl-peptidase I)
- TXLNA (taxilin alpha)
- SERF2 (small EDRK-rich factor 2)
- PLD1 (phospholipase D1)
- RPL5 (ribosomal protein L5)
- DST (dystonin)
- ZNF507 (zinc finger protein 507)
- RPP38 (ribonuclease P/MRP subunit p38)
- AURKB (aurora kinase B)
- GRAMD4 (GRAM domain containing 4)
- TMEM170B (transmembrane protein 170B)
- COL1A2 (collagen type I alpha 2 chain)
- AGL (amylo-alpha-1,6-glucosidase and 4-alpha-glucanotransferase)
- USP24 (ubiquitin specific peptidase 24)
- EPHA1 (EPH receptor A1)
- AGBL5 (AGBL carboxypeptidase 5)
- TLR7 (toll like receptor 7)
- APBB1 (amyloid beta precursor protein binding family B member 1)
- SETSIP (SET like protein)
- SOD2 (superoxide dismutase 2)
- GPRC5B (G protein-coupled receptor class C group 5 member B)
- PSME1 (proteasome activator subunit 1)
- AHNAK (AHNAK nucleoprotein)
- DENND4A (DENN domain containing 4A)
- GFM1 (G elongation factor mitochondrial 1)
- RECQL (RecQ like helicase)
- DSP (desmoplakin)
- CEP85L (centrosomal protein 85L)
- ITPR2 (inositol 1,4,5-trisphosphate receptor type 2)
- CTXN1 (cortexin 1)
- CD274 (CD274 molecule)
- PLD3 (phospholipase D family member 3)
- SLC28A2 (solute carrier family 28 member 2)
- ARPC1A (actin related protein 2/3 complex subunit 1A)
- KMT2D (lysine methyltransferase 2D)
- COL17A1 (collagen type XVII alpha 1 chain)
- LMLN (leishmanolysin like peptidase)
- KRT15 (keratin 15)
- MANEA (mannosidase endo-alpha)
- ZNF362 (zinc finger protein 362)
- SET (SET nuclear proto-oncogene)
- HNRNPU (heterogeneous nuclear ribonucleoprotein U)
- HS1BP3 (HCLS1 binding protein 3)
- TIPIN (TIMELESS interacting protein)
- PEAR1 (platelet endothelial aggregation receptor 1)
- GBGT1 (globoside alpha-1,3-N-acetylgalactosaminyltransferase 1 (FORS blood group))
- WDR48 (WD repeat domain 48)
- ATRX (ATRX chromatin remodeler)
- CALML5 (calmodulin like 5)
- GLS (glutaminase)
- HPCAL1 (hippocalcin like 1)
- ZNF704 (zinc finger protein 704)
- TMEM107 (transmembrane protein 107)
- PRNP (prion protein (Kanno blood group))
- LRRC2 (leucine rich repeat containing 2)
- SPIN4 (spindlin family member 4)
- SARAF (store-operated calcium entry associated regulatory factor)
- MACF1 (microtubule actin crosslinking factor 1)
- EEF1A1 (eukaryotic translation elongation factor 1 alpha 1)
- GFRA2 (GDNF family receptor alpha 2)
- TRIM41 (tripartite motif containing 41)
- ARL14EP (ARF like GTPase 14 effector protein)
- UBR4 (ubiquitin protein ligase E3 component n-recognin 4)
- UBC (ubiquitin C)
- MTR (5-methyltetrahydrofolate-homocysteine methyltransferase)
